Transcription factor: pha-4 (Defective pharyngeal development protein 4)
Organism: Caenorhabditis elegans
Source: TFLink, small-scale evidence

Targets (32):
- F11E6.8 (Protein kinase domain-containing protein;Serine-threonine/tyrosine-protein kinase catalytic domain-containing protein): chromatin immunoprecipitation assay, inferred by curator [GTRD, ORegAnno]; PMID 15492775, 26578589, 27924024
- cest-17 (Carboxylic ester hydrolase): chromatin immunoprecipitation assay, inferred by curator [GTRD, ORegAnno]; PMID 15492775, 26578589, 27924024
- phat-5 (ShKT domain-containing protein): inferred by curator [ORegAnno]; PMID 15492775, 26578589
- elo-6 (Long chain fatty acid elongase 6): chromatin immunoprecipitation assay, inferred by curator [GTRD, ORegAnno]; PMID 15492775, 26578589, 27924024
- pha-4 (Defective pharyngeal development protein 4): chromatin immunoprecipitation assay, inferred by curator [GTRD, ORegAnno]; PMID 15492775, 26578589, 27924024
- lron-1 (LRRCT domain-containing protein): chromatin immunoprecipitation assay, inferred by curator [GTRD, ORegAnno]; PMID 26578589, 27924024, 11823633
- T03F1.11 (EF-hand domain-containing protein): chromatin immunoprecipitation assay, inferred by curator [GTRD, ORegAnno]; PMID 15492775, 26578589, 27924024
- T25E4.1 (uncharacterized protein): inferred by curator [ORegAnno]; PMID 15492775, 26578589
- enpl-1 (Endoplasmin homolog): chromatin immunoprecipitation assay, inferred by curator [GTRD, ORegAnno]; PMID 26578589, 27924024, 11823633
- tph-1 (Biopterin-dependent aromatic amino acid hydroxylase family profile domain-containing protein): inferred by curator [ORegAnno]; PMID 26578589, 11823633; inferred by curator [ORegAnno]; PMID 26578589, 11823633
- D2096.6 (DUF5346 domain-containing protein): inferred by curator [ORegAnno]; PMID 26578589, 11823633
- pqn-13 (Prion-like-(Q/N-rich)-domain-bearing protein): chromatin immunoprecipitation assay, inferred by curator [GTRD, ORegAnno]; PMID 15492775, 26578589, 27924024
- R02F11.1 (CC domain-containing protein): chromatin immunoprecipitation assay, inferred by curator [GTRD, ORegAnno]; PMID 15492775, 26578589, 27924024
- M03D4.4 (C2H2-type domain-containing protein): chromatin immunoprecipitation assay, inferred by curator [GTRD, ORegAnno]; PMID 15492775, 26578589, 27924024
- W06F12.2 (Zinc finger protein): chromatin immunoprecipitation assay, inferred by curator [GTRD, ORegAnno]; PMID 15492775, 26578589, 27924024
- -: chromatin immunoprecipitation assay, inferred by curator [GTRD, ORegAnno]; inferred by curator [ORegAnno]; PMID 15492775, 26578589, 27924024
- R07B1.9 (uncharacterized protein): inferred by curator [ORegAnno]; PMID 15492775, 26578589
- plpr-1 (Phosphatidic acid phosphatase type 2/haloperoxidase domain-containing protein): chromatin immunoprecipitation assay, inferred by curator [GTRD, ORegAnno]; PMID 15492775, 26578589, 27924024
- F26F12.4 (CX domain-containing protein): inferred by curator [ORegAnno]; PMID 15492775, 26578589
- C23H3.9 (Lactamase_B domain-containing protein;MBL fold metallo-hydrolase;Metallo-beta-lactamase domain-containing protein): chromatin immunoprecipitation assay, inferred by curator [GTRD, ORegAnno]; PMID 15492775, 26578589, 27924024
- F26A10.2 (C2H2-type domain-containing protein): inferred by curator [ORegAnno]; PMID 15492775, 26578589
- prmn-1 (PRoMiNin (5-transmembrane domain glycoprotein) homolog): chromatin immunoprecipitation assay, inferred by curator [GTRD, ORegAnno]; PMID 15492775, 26578589, 27924024
- ketn-1 (Kettin homolog): chromatin immunoprecipitation assay, inferred by curator [GTRD, ORegAnno]; PMID 15492775, 26578589, 27924024; chromatin immunoprecipitation assay, inferred by curator [GTRD, ORegAnno]; PMID 15492775, 26578589, 27924024
- F53B3.3 (CLASP_N domain-containing protein): chromatin immunoprecipitation assay, inferred by curator [GTRD, ORegAnno]; PMID 15492775, 26578589, 27924024
- chts-1 (EGF-like domain-containing protein;Peritrophic membrane chitin binding protein): inferred by curator [ORegAnno]; PMID 15492775, 26578589
- myo-2 (Myosin-2): chromatin immunoprecipitation assay, inferred by curator [GTRD, ORegAnno]; PMID 26578589, 27924024, 11823633
- abu-14 (Activated in Blocked Unfolded protein response): inferred by curator [ORegAnno]; PMID 15492775, 26578589
- nspg-4 (DUF19 domain-containing protein): inferred by curator [ORegAnno]; PMID 26578589, 11823633
- ceh-22 (Homeobox domain-containing protein;Homeobox protein ceh-22): chromatin immunoprecipitation assay, inferred by curator [GTRD, ORegAnno]; PMID 26578589, 27924024, 11823633, 14738885
- atf-2 (Transcription factor atf-2): inferred by curator [ORegAnno]; PMID 15492775, 26578589
- let-522 (uncharacterized protein): chromatin immunoprecipitation assay, inferred by curator [GTRD, ORegAnno]; PMID 26578589, 27924024, 11823633
- E01G6.1 (BPTI/Kunitz inhibitor domain-containing protein): inferred by curator [ORegAnno]; PMID 15492775, 26578589
